# Dehydrated hereditary stomatocytosis

Organism: Homo sapiens
Source: Enrichr library Rare Diseases AutoRIF ARCHS4 Predictions
Set type: genes associated with a disease
Resource: https://amp.pharm.mssm.edu/geneshot/

Genes (200):
SIGLEC9, CNPPD1, PRKCD, FHDC1, IGF2R, ITGAX, RAB3IL1, TYK2, TGFB1, NCF1B, EMILIN2, HPS1, HCLS1, MOB3C, EPB42, TNFRSF1B, ADGRE2, IL6R, KEL, IRF5, WDTC1, STK11, SLC25A39, HMBS, PLEKHO2,
EIF2AK1, BLVRB, STOM, NCOA4, HBA1, XPO7, RANBP10, HBBP1, MGAT1, NFE2, VASP, RNF123, GYPA, ATOSB, USP12, CD68, EHD1, FERMT3, ANK1, KHNYN, CHST11, KLF13, GMPR, SLC15A3, GRN,
CYBA, TLN1, NCF2, GMIP, NPL, RILP, STAT6, TRIM10, TLCD4, MYO9B, OSBP2, NADK, EHBP1L1, PIGQ, ALAD, PIM1, IFIT1B, STX11, PICALM, HEMGN, DNM2, LGALS9, ADIPOR1, TSPO2, DOK3,
FAM117A, XK, ELL, NUCB1, HK3, UNC13D, HBD, PILRA, ARRB2, DMTN, CYP4F3, SPI1, EPOR, WAS, CEBPB, DOCK2, KAT2B, AP5B1, NCF1, FCGRT, HBB, DYSF, NINJ1, HBA2, THEMIS2,
PTPRJ, RNF10, ITGAM, TMCC2, MARCHF8, TYMP, TBXAS1, TOM1, OR2W3, PPP1R18, NATD1, BCL2L1, ABCB10, TMEM127, LILRB2, RBM38, FMNL1, MAFG, CTC-756D1.1, GRK2, FBXO7, PIK3R5, MED25, TFRC, TESC,
OGFR, LILRB3, GRK6, MIMS2, TRIM58, MPP1, SLC43A2, TNIP1, BMP2K, STK40, AMPD3, R3HDM4, FKBP8, TREML2, RIOK3, BCL3, FECH, SLC25A37, STXBP2, OSCAR, TLR2, ARAP1, RIN3, CTDSP1, GYPC,
SPTB, TMBIM1, SLFN14, PIK3AP1, MKNK2, PGLYRP1, CTSZ, KLF1, TCIRG1, ABCA7, UNC93B1, RHOG, STAT5A, TLR8, TRIM25, AHSP, LPIN2, RXRA, SPTA1, NOD2, HBM, PSTPIP2, IL17RA, TAL1, LRP10,
UBXN6, WDR81, CREG1, NCF4, ACSL1, CAT, LAPTM5, SBNO2, ERMAP, ELF4, ERFE, FOXO4, APOBR, ARHGEF2, NFKB2, PADI4, WNK1, SLC66A2, PHOSPHO1, PTK2B, HCK, MAP2K3, FURIN, MAN2B1, MAPKAPK2
